# GOBP_POSITIVE_REGULATION_OF_KERATINOCYTE_DIFFERENTIATION

Organism: Mus musculus
Source: MSigDB 2026.2.Mm, GO biological process

positive regulation of keratinocyte differentiation

Members (22):
- Alox8 (arachidonate 8-lipoxygenase)
- Cops3 (COP9 signalosome subunit 3)
- Cyp27b1 (cytochrome P450, family 27, subfamily b, polypeptide 1)
- Dsg1a (desmoglein 1 alpha)
- Dsg1b (desmoglein 1 beta)
- Dsg1c (desmoglein 1 gamma)
- Dsp (desmoplakin)
- Etv4 (ets variant 4)
- Foxc1 (forkhead box C1)
- Krt14 (keratin 14)
- Macroh2a1 (macroH2A.1 histone)
- Macroh2a2 (macroH2A.2 histone)
- Med1 (mediator complex subunit 1)
- Ncoa3 (nuclear receptor coactivator 3)
- Notch1 (notch 1)
- Numa1 (nuclear mitotic apparatus protein 1)
- Ovol2 (ovo like zinc finger 2)
- Pkp1 (plakophilin 1)
- Prkch (protein kinase C, eta)
- Sfn (stratifin)
- Sprr5 (small proline rich protein 5)
- Vdr (vitamin D (1,25-dihydroxyvitamin D3) receptor)

Exact source: GO:0045618
